GO term: regulation of regulated secretory pathway
Species: Mus musculus
Database: Gene Ontology annotations
Description: Any process that modulates the frequency, rate or extent of regulated secretory pathway.
Identifier: GO:1903305
Parent terms: is a regulation of exocytosis
Regulates: regulates regulated exocytosis
Child terms with annotated genes: regulation of calcium ion-dependent exocytosis (54); regulation of leukocyte degranulation (57); negative regulation of regulated secretory pathway (28); positive regulation of regulated secretory pathway (71); regulation of synaptic vesicle exocytosis (72)
Aspect: biological process
Evidence codes: IEA electronic annotation; IMP mutant phenotype; ISO sequence orthology; ISS sequence or structural similarity

Genes annotated directly (2):
- Mical1 (microtubule associated monooxygenase, calponin and LIM domain containing 1): involved in, IMP PMID:25007825
- Syt1 (synaptotagmin I): involved in, ISS (occurs in neuroendocrine cell); ISO; IEA

Further genes annotated to more specific terms (168):
Wnt7a, Cacna1d, Stxbp5, Spi1, Rab3a, Stxbp5l, Snapin, Stx4a, Foxf1, Rap1a, Braf, Prkca, Gata2, Fbxl20, Syt15, Cbarp, Cdk5, Dvl1, Htr1d, Lypd10, Notch1, Cacna1h, Htr1b, Zp3, Tac1,
Calm2, Vamp7, P2rx2, Scamp5, Cask, Syt10, Itgb2, Nckap1l, Rab5a, Syt6, Prkcb, P2rx1, Ferry3, Fgr, Tprg1l, Pram1, Il13, Fmr1, Stxbp3, Lamp1, Hmox1, Cd84, Pfn2, Rabgef1, Lypd11,
Gpx5, Atp2a2, Stx1a, Gata1, Rims2, Il4ra, Itgb2l, Rap1b, Snap29, Ppp3ca, Rab3gap1, Bcl2l1, Ceacam1, Ptafr, Vps18, Fcer1g, Septin5, Rac2, Pld2, Syt2, Baiap3, Hyal3, Doc2a, Cacna1a, Npy1r,
F2rl1, Ighe, Ap1g1, Syt13, Vamp8, Calm1, Syt7, Doc2g, Trim9, Nlgn1, Syk, Rab3d, Prepl, Git2, Fbxo45, Pou5f1, Syt3, Lyn, Rest, Lrrk2, Dtnbp1, Kcnh1, Rab27a, Crhr1, Ccr2,
Adra2a, Unc13d, Ncs1, Il13ra2, Cacna1i, Il4, Cd300a, Syt9, Sphk2, Lgals9, Adora3, Syt12, Snx4, Syt11, Rims3, Git1, Rims1, Rph3a, Bcr, Cacnb4, Unc13b, Cacna1b, Rph3al, P2ry2, Adora2b,
Ms4a2, Sv2c, Rab11b, Kcnb1, Pdpk1, Gpr151, Syn1, Rab15, Rims4, Cd160, Cdk5r2, Syt17, Slc4a8, P2ry4, Stxbp1, Ighm, Vamp2, Gnai2, Npy, Syt8, Cspg5, Stxbp2, Calm3, Cacna1g, P2ry1,
Ppfia2, Cacna1e, Abr, Itgam, Arf1, Dnm1l, Pla2g3, Syt5, Gab2, Fcer1a, P2rx7, Syt4, Cadps, Cd177, Fes, Prkcg, Doc2b, Sv2b
